GO term: negative regulation of blood coagulation
Species: Danio rerio
Database: Gene Ontology annotations
Description: Any process that stops, prevents, or reduces the frequency, rate or extent of blood coagulation.
Identifier: GO:0030195
Synonyms: down regulation of blood coagulation; down-regulation of blood coagulation; downregulation of blood coagulation
Parent terms: is a regulation of blood coagulation; is a negative regulation of coagulation; is a negative regulation of wound healing; is a negative regulation of hemostasis
Regulates: negatively regulates blood coagulation
Child terms with annotated genes: negative regulation of platelet activation (1); fibrinolysis (3)
Aspect: biological process
Evidence codes: IBA biological aspect of ancestor; IDA direct assay; IEA electronic annotation

Genes annotated directly (3):
- f7i (coagulation factor VIIi): acts upstream of or within, IDA PMID:12482404
- kng1 (kininogen 1): involved in, IBA
- serpina10b (serpin peptidase inhibitor, clade A (alpha-1 antiproteinase, antitrypsin), member 10b): involved in, IEA

Further genes annotated to more specific terms (4):
- cpb2 (carboxypeptidase B2 (plasma))
- fga (fibrinogen alpha chain)
- plg (plasminogen)
- tmx1 (thioredoxin-related transmembrane protein 1)
